Disease: developmental and epileptic encephalopathy 49
Species: Mus musculus
Database: Alliance of Genome Resources disease annotations
Description: A developmental and epileptic encephalopathy characterized by neonatal onset of seizures, global developmental delay with intellectual disability and lack of speech, hypotonia, spasticity, and coarse facial features that has material basis in homozygous or compound heterozygous mutation in the DENND5A gene on chromosome 11p15.
Identifier: DOID:0080441
Synonyms: DEE49; DENND5A-RELATED CONDITION; early infantile epileptic encephalopathy 49; EIEE49
Parent terms: is a early infantile epileptic encephalopathy; is a autosomal recessive disease; is a developmental and epileptic encephalopathy
Evidence codes: IEA electronic annotation

Associated genes (1):
- Dennd5a (DENN domain containing 5A): implicated via orthology, IEA based on DENND5A (Hsa)
